# delta(3)-delta(2)-enoyl-CoA isomerase activity (GO:0004165)

Organism: Homo sapiens
Source: miEAA, GO Annotations indirect mature

microRNAs (16):
hsa-miR-1226-3p hsa-miR-1271-3p hsa-miR-1291 hsa-miR-155-5p hsa-miR-20a-5p hsa-miR-3116 hsa-miR-328-3p hsa-miR-4252 hsa-miR-550a-3-5p hsa-miR-550a-5p hsa-miR-550b-2-5p hsa-miR-661 hsa-miR-6775-3p hsa-miR-6807-5p hsa-miR-6851-3p hsa-miR-6889-3p
